# PMC7154099 F1

Organism: Homo sapiens
Source: Enrichr library PFOCR Pathways 2023
Set type: genes read from a pathway figure of a published paper
Resource: https://pfocr.wikipathways.org/

Genes (12):
AKT1 APC GSK3B LRP5 LRP6 MAK NFATC1 PDK1 RUNX2 SMAD1 SMAD5 SOST

Study: PMC7154099
